MIG1 (transcription factor MIG1)
Saccharomyces cerevisiae, TFLink, small- and large-scale evidence

Targets (491):
DDR48, VPS52, BMH2, HSP31, HXT4, TMA10, OTU1, PRE5, SRV2, RIX7, PHO11, CYK3, PHM6, MRP8, HXT14, SAM4, NYV1, TSL1, HXT17, HIS3, RGS2, ODC1, RNR3, GRE3, CDC50,
HSP42, MRPS5, HXT2, ICT1, RLI1, NOP2, MDH2, SUV3, NCP1, NCE102, JIP3, HXK1, NKP1, MF(ALPHA)1, HNM1, GEP3, ESBP6, HLR1, AFR1, RRG8, MAL12, ALD5, TDH3, ERO1, YPK2,
PSY3, ARO10, URC2, HSP33, VPS73, APC4, PHM7, ATP23, GDI1, AGP3, HXT1, ARG3, ALD2, IZH2, FTH1, CCH1, GPN2, SVS1, FLO1, GRE2, MTF2, GSF2, RAD16, ADH1, FUN19,
ARG4, SPT20, CTR1, SCP1, CTP1, TOP3, ATG9, TCM62, SPL2, RGM1, LSP1, GAL1, IMA4, SNO4, ARG7, AMS1, FBA1, ATP4, CYS3, GGA1, RTC2, GAD1, ATG1, ERP6, GPI1,
ARN2, SIT1, TPS1, ADP1, NRG1, RAD2, CBF1, ECM23, GPD1, DFG16, GUT2, TPI1, MRPL27, IMA2, SSL2, MRP21, GUP2, QCR6, INO1, GCV2, HXT12, EDC2, FES1, VTC4, FPS1,
IRC15, THI6, DCS2, DHR2, ESP1, OXA1, PHB1, IMA1, NDJ1, ADR1, PRP39, IDP2, DDR2, COA1, BRR1, FLO5, MOH1, SNF3, PHO12, CPR6, PIG2, SOR1, CYT1, PHO3, GAL2,
ERG25, ECL1, NCE103, CIT2, SPG5, SFC1, ISF1, COX23, PRB1, MAE1, CUP1-1, CEG1, PTP1, FMP33, TPS2, TDA1, STP4, CDC19, HXK2, ARI1, VTC3, HVG1, DIB1, PUS1, MRP10,
ENP1, POM33, COQ5, FLO9, SSK22, GND2, EMP46, UBP11, PRK1, APE3, YPI1, PTC5, HRT3, AGA1, GAL80, YSR3, PHO5, FBP1, TIP41, MRPS16, TFS1, HBT1, MET14, COS1, TIM8,
MRH1, EST1, IFA38, YGP1, HXT16, TIM11, TIP20, SED1, ARA1, CSR2, KAR5, TPK3, MRK1, COX6, ERG9, REG2, AIP1, FMP40, MGS1, FMO1, MSG5, SDC25, FUS1, UPS1, PPH3,
PCL1, TMC1, PEP4, GRS1, ASM4, SUE1, URA3, SWC3, RPP1, MSC1, BSC1, VTC1, ENO2, HXT11, DCS1, RTC3, PHO89, AGA2, KRE5, PAI3, CLN1, HXT5, TPK2, SIP5, PDE2,
HST3, SUC2, FAA1, TEL2, PUP1, FPK1, RSM18, SHY1, ADH2, WSC4, MTH1, VPS36, RME1, MBF1, DIT1, TOS4, PDR12, ALD6, ADE4, TIR3, SSS1, JEN1, SMF1, BUD30, TRM112,
HXT10, PAM18, PGK1, MMP1, MGA1, UGA1, MIC27, CLD1, IMA3, ERG24, AHP1, LAP3, AFG1, KRE6, VTC2, MCH5, YSP3, LEA1, SGA1, PIC2, TIF11, MDM35, NDE1, MUM3, GAL3,
PNC1, MIG1, CTS1, ERG28, ABF2, FIT2, SLX5, PDR15, YCF1, IBA57, SOV1, PLB2, PCM1, MZM1, MDJ1, MRPL39, RIB4, APT2, SST2, RPM2, MDH3, MPC3, ADH3, REX3, CPR1,
YNK1, COX12, SRP68, RGI2, FIT3, ICS2, GDB1, ARG80, KAP114, GLN3, DBP5, MRPL40, CUP1-2, PIL1, SUR1, IZH4, TOS2, RPO41, RPI1, AHC1, GUT1, FMP16, SSE2, PDC1, IMA5,
ARO9, NTH1, SPP2, HSP30, BNA1, TAT1, CPR8, AIM7, FMP45, PHO86, CUP9, GSY2, ATP12, MET6, YPS5, SGS1, CTF19, TOS8, ENA1, CDH1, NSE3, ICS3, THI5, PIN4, HSP26,
ATF2, SET4, GSY1, HIS2, CAT8, TPK1, LSB1, GGC1, XDJ1, GPM2, SWI1, PET117, WWM1, INP2, OM45, ATG19, PRP16, MAL11, ARP2, CDC28, ECM5, CTT1, HXT15, PPH21, AIM26,
SCW10, MRPL31, PNS1, RRP12, FMP48, ARG1, PRT1, APC9, AQR1, PTH2, AIM45, HXT6, COP1, SUL1, COX17, SPI1, CAP1, MAL33, YPC1, AIM34, HOR7, GAL4, MRPL20, MLH2, RPN11,
ROM1, DSK2, DOG2, PHR1, MRPL50, HXT13, CDC21, RAS2, HXT3, PCL5, RTC6, ENO1, MBR1, RVS161, TDH1, PAU21, ADE5, BUG1, CPR2, SOR2, VPS4, HAP4, RGP1, URA1, RSM27,
REV3, ASK10, PHD1, HXT9, CYC1, GAL10, YMC1, MAL31, GPX1, YTP1, TYE7, MCT1, SUR2, RGD2, HSP82, ALT1, SOL4, OPY1, HSP12, OYE3, CSC1, IZH1, MAL32, UBA4, HOS2,
IBD2, AYR1, TIP1, ZAP1, PIR3, RDI1, BAT2, EEB1, ALD3, FZF1, NQM1, HXT7, CFT2, DSF1, RRI2, RSC58
